Organism: Drosophila melanogaster
Source: FlyEnrichr library GO Molecular Function 2018
Set type: genes annotated to a Gene Ontology molecular function

Genes (22):
Arp5, Arp8, Blm, CG11403, Fancm, hay, Hel89B, Ino80, Marcal1, mle, nbs, obe, Pif1, pont, rad50, rec, RecQ4, RecQ5, rept, Rhau, Rtel1, Xpd

Gene set: ATP-dependent DNA helicase activity (GO:0004003)
